Organism: Homo sapiens
Source: Harmonizome dataset Pathway Commons Protein-Protein Interactions
Set type: interacting protein
Association: protein-protein associations from low-throughput or high-throughput protein-protein interaction data
Measurement: association by data aggregation

Genes (8):
ABCG8, ALDH1A1, COPS5, EP300, MYOD1, NPY5R, PAXIP1, SET

Set: NUPR1
nuclear protein, transcriptional regulator, 1.  (NCBI Entrez Gene Database, 26471)
Link: http://www.ncbi.nlm.nih.gov/gene/26471
